Relations of Homo sapiens USP26 in MSigDB transcription factor motif sets, through Pathway Commons

USP26 has its expression controlled by GATA6; ZHX2.